Relations of Homo sapiens SCTR in curated interaction databases, through Pathway Commons

SCTR interacts with ADCYAP1 (BioGRID/HPRD) [PMID 1335692]; CALM1 (BIND/HPRD) [PMID 15670850]; CALM2 (BIND/IntAct/HPRD) [PMID 15670850]; CALM3 (BIND/HPRD) [PMID 15670850]; CPAMD8 (BioGRID/HPRD) [PMID 1335692]; CYFIP1 (IntAct/BioGRID) [PMID 21988832]; DNAL4 (IntAct/BioGRID) [PMID 21988832]; PRKAR2A (HPRD) [PMID 9506976]; PRKCA (HPRD) [PMID 9506976]; SCT (BioGRID/HPRD) [PMID 8579602, 9440501]; SNTA1 (BioGRID) [PMID 15123239].